# Galantamine hydrobromide

Organism: Homo sapiens
Source: DSigDB
Evidence: approved drug, ChEMBL activity

Targets (1):
- IDH1 (isocitrate dehydrogenase (NADP(+)) 1): Potency 8199.5 nM
